Gene list: Macroorchidism
Species: Homo sapiens
Database: Enrichr library DisGeNET
Set type: genes associated with a disease
Resource: https://www.disgenet.org

Genes (9):
- AGA (aspartylglucosaminidase)
- CLIC2 (CLIC family member 2)
- FMR1 (fragile X messenger ribonucleoprotein 1)
- MECP2 (methyl-CpG binding protein 2)
- MED12 (mediator complex subunit 12)
- NUFIP2 (nuclear FMR1 interacting protein 2)
- RBMX (RNA binding motif protein X-linked)
- UPF3B (UPF3B regulator of nonsense mediated mRNA decay)
- ZDHHC9 (zDHHC palmitoyltransferase 9)
